# Prkag3

Organism: Mus musculus
Source: miEAA, miRTarBase mature

microRNAs (4):
mmu-miR-3473c, mmu-miR-692, mmu-miR-712-5p, mmu-miR-207
